Relations of Homo sapiens GPS1 in curated interaction databases, through Pathway Commons

GPS1 interacts with AMBRA1 (BioGRID) [PMID 25499913, 30166453]; ANKHD1 (BioGRID) [PMID 35831314]; ANKRD28 (BioGRID) [PMID 35831314]; ANKRD39 (BioGRID) [PMID 33961781]; AP5S1 (BioGRID) [PMID 33961781]; APBB3 (IntAct/BioGRID) [PMID 28514442, 33961781]; APPBP2 (BioGRID) [PMID 33961781]; ARHGAP24 (BioGRID) [PMID 36168627]; ASB3 (BioGRID) [PMID 33961781]; ASB4 (BioGRID) [PMID 17276034]; ASB6 (BioGRID) [PMID 33961781]; ATF2 (BIND) [PMID 15546613]; ATP5F1A (BioGRID) [PMID 35831314]; BASP1 (BioGRID) [PMID 35831314]; BTBD1 (IntAct/BioGRID) [PMID 28514442, 33961781]; BTBD2 (BioGRID) [PMID 33961781]; C9orf78 (BioGRID) [PMID 35241646]; CARD11 (IntAct/BioGRID) [PMID 19444310]; CCNF (BioGRID) [PMID 33729478, 36114006]; CEP43 (IntAct/BioGRID) [PMID 26638075]; CEP63 (IntAct) [PMID 31413325]; CFTR (IntAct) [PMID 36012204]; CLIP1 (BioGRID) [PMID 26344197]; CNOT2 (IntAct/BioGRID) [PMID 32296183]; COPS2 (BIND/IntAct/DIP/BioGRID/HPRD) [PMID 9535219, 10903862, 11114242, 11285227, 11337588, 12615944 and 18 more].
GPS1 interacts with COPS3 (IntAct/DIP/BioGRID/HPRD) [PMID 9535219, 10903862, 11114242, 11285227, 11337588, 16036220 and 15 more]; COPS4 (BIND/IntAct/DIP/BioGRID/HPRD) [PMID 9535219, 11114242, 11285227, 11337588, 12615944, 19295130 and 11 more]; COPS5 (IntAct/DIP/BioGRID/HPRD) [PMID 9535219, 11285227, 11337588, 15304329, 16624822, 18850735 and 16 more]; COPS6 (IntAct/DIP/BioGRID/HPRD) [PMID 9535219, 11285227, 11337588, 19141280, 19615732, 20399188 and 10 more]; COPS7A (IntAct/DIP/BioGRID/HPRD) [PMID 9535219, 11285227, 11337588, 20399188, 22863883, 22939629 and 7 more]; COPS7B (IntAct/DIP/BioGRID) [PMID 20399188, 22414063, 22939629, 27833851, 28514442, 32034103 and 2 more]; COPS8 (IntAct/DIP/BioGRID/HPRD) [PMID 9535219, 9707402, 11285227, 11337588, 12324474, 15304329 and 13 more]; COPS9 (BioGRID) [PMID 26456823, 32034103, 33961781]; CPSF1 (BioGRID) [PMID 18173839]; CRBN (IntAct/DIP/BioGRID) [PMID 24292625, 27029275]; CTCF (BioGRID) [PMID 35831314]; CUL1 (IntAct/DIP/BioGRID/HPRD) [PMID 11337588, 16036220, 21145461, 21169563, 23314863, 29103612 and 2 more]; CUL2 (IntAct/BioGRID/HPRD) [PMID 11337588, 21145461, 33961781, 35831314]; CUL3 (IntAct/DIP/BioGRID/HPRD) [PMID 11337588, 21145461, 27029275, 28514442, 33961781, 34591642 and 3 more]; CUL4A (IntAct/DIP/BioGRID/HPRD) [PMID 11337588, 17079684, 18606781, 21145461, 22414063, 26976604 and 5 more]; CUL4B (IntAct/BioGRID) [PMID 16861906, 21145461, 22038470, 26496610, 31973889, 33961781 and 2 more]; CUL5 (IntAct/BioGRID/HPRD) [PMID 11337588, 21145461, 31253590]; DCAF1 (BioGRID) [PMID 33355139, 33961781, 35831314]; DCAF11 (IntAct/BioGRID) [PMID 28514442, 33961781]; DCAF16 (BioGRID) [PMID 33961781]; DCAF4 (IntAct/BioGRID) [PMID 28514442, 33961781]; DCAF4L2 (BioGRID) [PMID 27158335]; DCAF6 (BioGRID) [PMID 33961781]; DCUN1D1 (IntAct/BioGRID) [PMID 21145461]; DDB1 (IntAct/DIP/BioGRID) [PMID 16949367, 22767593, 23314863, 27029275, 33961781, 35271311 and 1 more].
GPS1 interacts with DDB2 (IntAct/BioGRID) [PMID 12732143, 16260596, 26496610, 33961781, 35831314]; DENND4A (BIND) [PMID 14980218]; DET1 (IntAct/BioGRID) [PMID 28514442, 33961781]; DNAJA1 (BioGRID) [PMID 35831314]; DOCK7 (BioGRID) [PMID 35831314]; DPF2 (BioGRID) [PMID 28533407]; DTL (BioGRID) [PMID 16861906, 33961781]; DYNLL1 (BioGRID) [PMID 35831314]; E2F1 (BIND) [PMID 11799066, 11799067]; E2F4 (BIND) [PMID 11799066, 11799067, 15525513, 15782160]; EGFR (IntAct) [PMID 24189400]; EIF4E2 (BioGRID) [PMID 35831314]; ELOB (BioGRID) [PMID 31253590, 31444342]; EML4 (BioGRID) [PMID 35831314]; EP300 (BioGRID) [PMID 33742100]; EPB41L2 (BioGRID) [PMID 35831314]; EPS8 (DIP) [PMID 23314863]; ERCC8 (BioGRID) [PMID 12732143, 33961781, 34581821]; ERO1A (BioGRID) [PMID 35831314]; ESR1 (BIND) [PMID 16009131]; FBXL14 (IntAct/BioGRID) [PMID 28514442, 33961781]; FBXO10 (BioGRID) [PMID 33961781]; FBXO17 (BioGRID) [PMID 33961781]; FBXO6 (BioGRID) [PMID 22268729]; FBXO7 (IntAct/BioGRID) [PMID 28514442, 33961781].
GPS1 interacts with FBXW4 (BioGRID) [PMID 23658844]; FBXW5 (IntAct/DIP) [PMID 23314863]; FEM1B (BioGRID) [PMID 33961781]; FEM1C (BioGRID) [PMID 33961781]; FNBP1 (BioGRID) [PMID 35831314]; FNBP4 (BioGRID) [PMID 35831314]; FOXA1 (BIND) [PMID 16009131]; GAPDH (IntAct) [PMID 24421388]; GDI2 (BioGRID) [PMID 35271311]; GFER (IntAct/BioGRID/HPRD) [PMID 15304329]; GOLGA3 (BioGRID) [PMID 35831314]; GRB2 (BioGRID) [PMID 35831314]; H3-3A (BioGRID) [PMID 35831314]; H3-3B (BioGRID) [PMID 35831314]; H3-4 (BIND) [PMID 15680324]; HADHA (BioGRID) [PMID 35831314]; HADHB (BioGRID) [PMID 35831314]; HDAC1 (BioGRID) [PMID 35831314]; HEATR6 (BIND) [PMID 16009131]; HSP90AB1 (BioGRID) [PMID 35831314]; HSPA12A (BioGRID) [PMID 33961781]; HSPA1A (BioGRID) [PMID 32687490]; HSPA1B (BioGRID) [PMID 32687490]; HSPA1L (BioGRID) [PMID 35831314]; HSPA5 (BioGRID) [PMID 35831314].
GPS1 interacts with HSPA6 (BioGRID) [PMID 35831314]; HSPA7 (BioGRID) [PMID 32687490]; HSPA8 (BioGRID) [PMID 32687490]; IL1RN (BioGRID) [PMID 15749898]; IP6K1 (BioGRID) [PMID 25349427]; IQGAP1 (IntAct/BioGRID) [PMID 30021884, 35831314]; IRF5 (IntAct/BioGRID) [PMID 21903422, 29339435]; IRF8 (IntAct/BioGRID) [PMID 21903422]; ITPK1 (BioGRID/HPRD) [PMID 12324474]; JUN (BIND/IntAct) [PMID 15546613, 25609649]; KCTD6 (BioGRID) [PMID 33961781]; KLHL10 (IntAct/BioGRID) [PMID 28514442, 33961781]; KLHL12 (IntAct) [PMID 30190310]; KLHL13 (IntAct/BioGRID) [PMID 21145461, 33961781]; KLHL18 (BioGRID) [PMID 33961781]; KLHL24 (BioGRID) [PMID 33961781]; KLHL36 (BioGRID) [PMID 33961781]; KLHL42 (BioGRID) [PMID 33961781]; KLHL8 (BioGRID) [PMID 33961781]; KLHL9 (BioGRID) [PMID 33961781]; KPNA3 (BioGRID) [PMID 35831314]; LMBR1L (BioGRID) [PMID 31073040]; LRR1 (BioGRID) [PMID 33961781]; LRRFIP1 (BioGRID) [PMID 35831314]; LRRK2 (IntAct) [PMID 31046837].
GPS1 interacts with LUC7L2 (BioGRID) [PMID 35831314]; MACROH2A1 (BioGRID) [PMID 35831314]; MAFB (BioGRID) [PMID 31822558]; MAGEA1 (IntAct/BioGRID) [PMID 26186194, 28514442, 33961781]; MALT1 (IntAct/BioGRID) [PMID 19444310]; MAP1B (BioGRID) [PMID 35831314]; MAPT (IntAct) [PMID 35063084]; MYH9 (BioGRID) [PMID 35831314]; NCKIPSD (BioGRID) [PMID 35831314]; NEDD8 (IntAct/DIP/BioGRID) [PMID 21145461, 27029275]; NF2 (BioGRID) [PMID 22414063]; NFKBIA (BioGRID) [PMID 23818606, 32912968]; NOD1 (BioGRID) [PMID 17337451]; NOTCH1 (IntAct/BioGRID) [PMID 23022380]; NTRK1 (BioGRID) [PMID 25921289]; OGT (BioGRID) [PMID 32994395]; PAK4 (IntAct/BioGRID) [PMID 32707033]; PFKP (BioGRID) [PMID 35831314]; PHAX (BioGRID) [PMID 35831314]; PHIP (BioGRID) [PMID 29089422]; PLCG1 (BioGRID) [PMID 35831314]; PLEKHA4 (BioGRID) [PMID 31091453]; POLR2A (BIND/BioGRID) [PMID 15899964, 16009131, 16916636, 35831314]; PPP6R3 (BioGRID) [PMID 35831314]; PRKAR2A (BioGRID) [PMID 22863883].
GPS1 interacts with PRKN (BioGRID) [PMID 35256949, 35509820]; PRNP (BioGRID) [PMID 36543142]; PSMA6 (BioGRID) [PMID 16045761]; PTPN14 (BioGRID) [PMID 27432908]; PXDNL (BioGRID) [PMID 33961781]; RANBP2 (BioGRID) [PMID 35831314]; RBBP4 (BioGRID) [PMID 35831314]; RBL2 (BIND) [PMID 15525513]; RBX1 (IntAct/DIP/BioGRID/HPRD) [PMID 11337588, 27029275, 30349055, 35831314]; RECQL4 (BioGRID) [PMID 29229926]; RELA (BIND/BioGRID) [PMID 14527995, 25486460]; RHOBTB1 (BioGRID) [PMID 31871319, 33961781]; RHOBTB2 (BioGRID) [PMID 31871319, 33961781]; RHOG (IntAct) [PMID 33513601]; RIN3 (IntAct/BioGRID) [PMID 32552912]; RO60 (BioGRID) [PMID 35831314]; RPS19 (BioGRID) [PMID 35831314]; RPS27A (DIP) [PMID 23314863]; RPS3A (BioGRID) [PMID 35831314]; RUVBL1 (BioGRID) [PMID 35831314]; SAP130 (BioGRID) [PMID 18173839]; SAP30 (BioGRID) [PMID 35831314]; SCRIB (IntAct) [PMID 29144123, 30126976]; SENP8 (BioGRID) [PMID 23408908]; SHANK3 (IntAct/BioGRID) [PMID 21653829].
GPS1 interacts with SKP1 (BioGRID/HPRD) [PMID 11337588, 35831314]; SKP2 (BioGRID/HPRD) [PMID 11337588, 33961781]; SLC3A2 (BioGRID) [PMID 35831314]; SMARCA5 (BioGRID) [PMID 35831314]; SMARCC1 (BioGRID) [PMID 35831314]; SMC4 (BioGRID) [PMID 35831314]; SNRNP200 (BioGRID) [PMID 35831314]; SNRNP40 (BioGRID) [PMID 35831314]; SOX2 (BioGRID) [PMID 30442713]; SP1 (BIND) [PMID 14980218]; SPOP (IntAct/DIP) [PMID 27029275]; SRPK2 (BioGRID) [PMID 35831314]; STIP1 (BioGRID) [PMID 33239621]; STK11 (IntAct/BioGRID) [PMID 32707033, 34591612]; TAF1 (BIND) [PMID 15899964]; TBC1D17 (IntAct/HPRD) [PMID 16169070]; TGOLN2 (BioGRID) [PMID 35696571]; THRAP3 (BioGRID) [PMID 35831314]; TIFAB (IntAct) [PMID 32101751]; TIPARP (BioGRID) [PMID 35439318]; TNPO1 (BioGRID) [PMID 35831314]; TNPO2 (BioGRID) [PMID 35831314]; TP53 (BIND/BioGRID/HPRD) [PMID 11285227, 14980218, 35831314]; TPTE2 (BioGRID) [PMID 28675297]; TRIM28 (BioGRID) [PMID 29955894].
GPS1 interacts with TRIM55 (BioGRID) [PMID 31391242]; TRIM63 (BioGRID) [PMID 31391242]; TRIM67 (BioGRID) [PMID 36215168]; TRMT10C (BioGRID) [PMID 35831314]; TRPC4AP (BioGRID) [PMID 33961781]; TUBA1B (BioGRID) [PMID 35831314]; TUBB4B (BioGRID) [PMID 35831314]; TULP3 (BioGRID) [PMID 33187986]; UBA52 (DIP) [PMID 23314863]; UBB (DIP) [PMID 23314863]; UBC (DIP) [PMID 23314863]; UBE2M (IntAct/BioGRID) [PMID 28514442, 28581483, 33961781]; USH1C (IntAct/BioGRID) [PMID 27173435]; USP15 (BioGRID) [PMID 35831314]; USP48 (BioGRID) [PMID 25486460, 33903120]; VARS1 (BioGRID) [PMID 35831314]; VHL (BioGRID) [PMID 31444342]; VIRMA (BioGRID) [PMID 29507755]; WDR6 (BioGRID) [PMID 35831314]; WDTC1 (BioGRID) [PMID 33961781]; WIPI2 (BioGRID) [PMID 30340022]; WRAP73 (IntAct/BioGRID) [PMID 17353931]; ZRANB1 (BioGRID) [PMID 35944360]; ZYG11B (BioGRID) [PMID 33961781].
GPS1 is affected by zinc(2+) (IntAct) [PMID 14681455].
GPS1 is in a complex with COPS2 (IntAct/CORUM) [PMID 9535219, 11285227, 12732143, 14681455, 16861906]; COPS3 (IntAct/CORUM) [PMID 9535219, 11285227, 12732143, 14681455]; COPS4 (IntAct/CORUM) [PMID 9535219, 11285227, 12732143, 14681455]; COPS5 (IntAct/CORUM) [PMID 9535219, 11285227, 12732143, 14681455]; COPS6 (IntAct/CORUM) [PMID 9535219, 11285227, 12732143, 14681455]; COPS7A (IntAct/CORUM) [PMID 9535219, 11285227, 12732143, 14681455]; COPS7B (IntAct) [PMID 14681455]; COPS8 (IntAct/CORUM) [PMID 9535219, 11285227, 11337588, 12732143, 14681455]; CUL1 (CORUM) [PMID 11337588]; CUL2 (CORUM) [PMID 11337588]; CUL3 (CORUM) [PMID 11337588]; CUL4A (CORUM) [PMID 12732143]; CUL4B (CORUM) [PMID 16861906]; DDB1 (CORUM) [PMID 12732143, 16861906]; DDB2 (CORUM) [PMID 12732143]; DTL (CORUM) [PMID 16861906]; ERCC8 (CORUM) [PMID 12732143]; POLR2A (CORUM) [PMID 12732143]; RBX1 (CORUM) [PMID 11337588, 12732143]; SKP1 (CORUM) [PMID 11337588]; SKP2 (CORUM) [PMID 11337588]; TP53 (CORUM) [PMID 11285227].